Organism: Homo sapiens
Source: TFLink, small- and large-scale evidence (part 3 of 4)

Targets, continued:
MYCBP2, MYCL, MYD88, MYDGF, MYG1, MYH10, MYH9, MYL11, MYL12A, MYL12B, MYL5, MYL6, MYL6B, MYLIP, MYNN, MYO10, MYO18A, MYO19, MYO1A, MYO1B, MYO1C, MYO1F, MYO1G, MYO5A, MYO5C,
MYO9A, MYO9B, MYOF, MYOM1, MYOM2, MYORG, MYPN, MYPOP, MYRIP, MYSM1, MZB1, MZF1, MZT1, MZT2A, MZT2B, N4BP1, N4BP2, N4BP2L1, N4BP2L2, N4BP3, NAA10, NAA15, NAA16, NAA20, NAA25,
NAA30, NAA35, NAA38, NAA40, NAA50, NAA60, NAA80, NAB1, NAB2, NABP1, NABP2, NACA, NACC1, NADK, NADK2, NADSYN1, NAE1, NAF1, NAGA, NAGK, NAGLU, NAGPA, NAIF1, NAMPT, NANOS1,
NANOS3, NANP, NANS, NAP1L1, NAP1L4, NAPA, NAPB, NAPEPLD, NAPG, NAPRT, NARF, NARS1, NARS2, NASP, NAT1, NAT10, NAT14, NAT9, NATD1, NAV1, NAXD, NAXE, NBAS, NBEA, NBEAL1,
NBEAL2, NBN, NBPF1, NBPF11, NBPF12, NBPF14, NBPF15, NBPF19, NBPF3, NBPF9, NBR1, NCAPD2, NCAPD3, NCAPG, NCAPG2, NCAPH, NCAPH2, NCBP1, NCBP2, NCBP2AS2, NCBP3, NCDN, NCEH1, NCF2, NCF4,
NCK1, NCKAP1L, NCKAP5L, NCKIPSD, NCLN, NCOA1, NCOA2, NCOA3, NCOA4, NCOA5, NCOA6, NCOA7, NCOR1, NCR3LG1, NCSTN, NDC80, NDE1, NDEL1, NDFIP1, NDFIP2, NDOR1, NDRG1, NDRG2, NDRG3, NDRG4,
NDST1, NDST2, NDST3, NDUFA10, NDUFA11, NDUFA12, NDUFA13, NDUFA2, NDUFA3, NDUFA5, NDUFA6, NDUFA7, NDUFA8, NDUFA9, NDUFAB1, NDUFAF1, NDUFAF2, NDUFAF3, NDUFAF4, NDUFAF5, NDUFAF6, NDUFAF7, NDUFAF8, NDUFB1, NDUFB10,
NDUFB11, NDUFB2, NDUFB3, NDUFB4, NDUFB5, NDUFB6, NDUFB7, NDUFB8, NDUFB9, NDUFC1, NDUFC2, NDUFC2-KCTD14, NDUFS1, NDUFS2, NDUFS3, NDUFS4, NDUFS5, NDUFS6, NDUFS7, NDUFS8, NDUFV1, NDUFV2, NDUFV3, NECAB3, NECAP1,
NECAP2, NECTIN1, NECTIN2, NEDD1, NEDD4, NEDD8, NEDD8-MDP1, NEDD9, NEGR1, NEIL2, NEIL3, NEK1, NEK10, NEK11, NEK2, NEK3, NEK4, NEK6, NEK7, NEK8, NEK9, NELFA, NELFB, NELFCD, NELFE,
NEMF, NEMP1, NEMP2, NENF, NES, NET1, NETO2, NEU1, NEU3, NEURL2, NEURL3, NEURL4, NEUROG2, NF1, NF2, NFAM1, NFAT5, NFATC1, NFATC2IP, NFATC3, NFE2, NFE2L1, NFE2L2, NFE2L3, NFIA,
NFIB, NFIC, NFIL3, NFIX, NFKB1, NFKB2, NFKBIA, NFKBIB, NFKBID, NFKBIL1, NFKBIZ, NFRKB, NFS1, NFU1, NFX1, NFXL1, NFYA, NFYB, NFYC, NGDN, NGFR, NGLY1, NGRN, NHEJ1, NHERF1,
NHERF2, NHLRC1, NHLRC2, NHLRC3, NHLRC4, NHP2, NHSL1, NHSL3, NIBAN1, NIBAN2, NIBAN3, NICN1, NICOL1, NIF3L1, NIFK, NIN, NINJ1, NINJ2, NIP7, NIPA1, NIPA2, NIPAL2, NIPBL, NIPSNAP1, NIPSNAP2,
NIPSNAP3A, NIPSNAP3B, NISCH, NIT1, NIT2, NKAIN1, NKAIN4, NKAP, NKAPD1, NKG7, NKIRAS1, NKIRAS2, NKPD1, NKRF, NKTR, NKX2-3, NLE1, NLGN1, NLGN2, NLK, NLN, NLRC3, NLRC4, NLRC5, NLRP1,
NLRP12, NLRP3, NLRX1, NMB, NMD3, NME1, NME2, NME3, NME4, NME6, NME7, NMNAT1, NMNAT2, NMNAT3, NMRAL1, NMRK1, NMT1, NMT2, NNMT, NNT, NOA1, NOAZFP, NOB1, NOC2L, NOC3L,
NOC4L, NOCT, NOD1, NOD2, NOG, NOL10, NOL11, NOL12, NOL3, NOL4L, NOL6, NOL7, NOL8, NOL9, NOLC1, NOM1, NOMO1, NOMO2, NOMO3, NONO, NOP10, NOP14, NOP16, NOP2, NOP53,
NOP56, NOP58, NOP9, NOPCHAP1, NOS1AP, NOSIP, NOTCH1, NOTCH2, NOTCH2NLA, NOTCH4, NOXA1, NOXO1, NPAS1, NPAT, NPBWR2, NPC1, NPC2, NPDC1, NPEPL1, NPEPPS, NPHP1, NPHP3, NPHP4, NPIPB2, NPL,
NPLOC4, NPM1, NPM2, NPM3, NPR1, NPR3, NPRL2, NPRL3, NPTN, NPTX1, NPTXR, NPW, NPY1R, NQO1, NQO2, NR1D1, NR1D2, NR1H2, NR1H3, NR1I2, NR2C1, NR2C2, NR2C2AP, NR2F1, NR2F2,
NR2F6, NR3C1, NR3C2, NR4A1, NR4A2, NR4A3, NR5A2, NR6A1, NRARP, NRAS, NRBF2, NRBP1, NRDC, NRDE2, NREP, NRF1, NRG2, NRG4, NRIP1, NRIP3, NRL, NRM, NRN1, NRP1, NRP2,
NRROS, NRSN2, NRXN1, NSA2, NSD1, NSD2, NSD3, NSDHL, NSFL1C, NSL1, NSMAF, NSMCE1, NSMCE2, NSMCE3, NSMCE4A, NSMF, NSRP1, NSUN2, NSUN3, NSUN4, NSUN5, NSUN6, NT5C, NT5C2, NT5C3A,
NT5DC1, NT5DC3, NT5M, NTAN1, NTAQ1, NTHL1, NTMT1, NTNG2, NTPCR, NUAK2, NUB1, NUBP1, NUBP2, NUBPL, NUCB1, NUCB2, NUCKS1, NUCLEOLIN, NUDCD2, NUDCD3, NUDT1, NUDT13, NUDT14, NUDT16, NUDT16L1,
NUDT17, NUDT19, NUDT2, NUDT21, NUDT22, NUDT3, NUDT4, NUDT4B, NUDT5, NUDT6, NUDT7, NUDT8, NUDT9, NUF2, NUFIP1, NUFIP2, NUMA1, NUMB, NUMBL, NUP107, NUP133, NUP153, NUP155, NUP160, NUP188,
NUP205, NUP210, NUP214, NUP35, NUP37, NUP42, NUP43, NUP50, NUP54, NUP58, NUP62, NUP85, NUP88, NUP93, NUP98, NUPR1, NUS1, NUSAP1, NUTF2, NUTM1, NXF1, NXN, NXPE3, NXT1, NXT2,
OAF, OARD1, OAS2, OAS3, OASL, OAT, OAZ1, OAZ2, OAZ3, OBI1, OBSCN-AS1, OBSL1, OCC1, OCEL1, OCIAD1, OCIAD2, OCRL, OCSTAMP, ODAD1, ODAD3, ODAD4, ODC1, ODF2, ODF2L, ODR4,
OFD1, OGA, OGDH, OGDHL, OGFOD1, OGFOD2, OGFOD3, OGFR, OGFRL1, OGG1, OGT, OIP5, OLA1, OLFM2, OLIG1, OLR1, OMA1, OMG, ONECUT3, OPA1, OPA3, OPLAH, OPN3, OPRL1, OR6C2,
ORAI1, ORAI2, ORAI3, ORC1, ORC3, ORC4, ORC5, ORC6, ORMDL1, ORMDL2, ORMDL3, OS9, OSBP, OSBPL10, OSBPL11, OSBPL1A, OSBPL2, OSBPL3, OSBPL5, OSBPL7, OSBPL8, OSBPL9, OSCAR, OSER1, OSGEP,
OSGEPL1, OSGIN1, OSGIN2, OSM, OSMR, OSR2, OSTC, OSTF1, OSTM1, OTOP2, OTUB1, OTUB2, OTUD1, OTUD3, OTUD4, OTUD5, OTUD6B, OTUD7A, OTUD7B, OTULIN, OTX1, OVCA2, OXA1L, OXCT1, OXLD1,
OXNAD1, OXR1, OXSM, OXSR1, P2RX1, P2RX4, P2RX5, P2RX7, P2RY14, P2RY2, P2RY6, P2RY8, P3H1, P3H3, P4HA1, P4HB, P4HTM, PA2G4, PAAF1, PAAT, PABIR1, PABIR2, PABIR3, PABPC1, PABPC1L,
PABPC4, PABPN1, PACC1, PACRG, PACRGL, PACS1, PACS2, PACSIN1, PACSIN2, PACSIN3, PADI2, PAF1, PAFAH1B1, PAFAH1B2, PAFAH1B3, PAFAH2, PAG1, PAGR1, PAICS, PAIP1, PAIP2, PAIP2B, PAK1, PAK1IP1, PAK2,
PAK4, PALB2, PALD1, PALM, PALM2AKAP2, PALS1, PALS2, PAM, PAM16, PAN2, PAN3, PANK1, PANK2, PANK3, PANK4, PANX1, PANX2, PAOX, PAPOLA, PAPOLG, PAPSS1, PAQR3, PAQR4, PAQR8, PAQR9,
PARD6A, PARD6B, PARD6G, PARG, PARK7, PARL, PARN, PARP1, PARP10, PARP11, PARP12, PARP14, PARP16, PARP2, PARP3, PARP4, PARP6, PARP8, PARP9, PARPBP, PARS2, PARVB, PARVG, PASD1, PASK,
PATJ, PATL1, PATL2, PATZ1, PAX5, PAX6, PAX8, PAXBP1, PAXIP1, PAXX, PBDC1, PBK, PBLD, PBRM1, PBX1, PBX2, PBX3, PBXIP1, PC, PCBD1, PCBD2, PCBP1, PCBP2, PCBP4, PCCB,
PCDH7, PCDH9, PCDHB14, PCDHB8, PCDHGA10, PCDHGC3, PCED1A, PCED1B, PCF11, PCGF1, PCGF2, PCGF3, PCGF5, PCGF6, PCID2, PCIF1, PCK2, PCLAF, PCLO, PCM1, PCMT1, PCMTD1, PCMTD2, PCNA, PCNP,
PCNT, PCNX1, PCNX3, PCNX4, PCOLCE, PCOLCE2, PCSK4, PCSK6, PCSK7, PCTP, PCYOX1, PCYOX1L, PCYT1A, PCYT1B, PCYT2, PDAP1, PDCD10, PDCD11, PDCD2, PDCD2L, PDCD4, PDCD5, PDCD6, PDCD6IP, PDCD7,
PDCL, PDCL3, PDE12, PDE1B, PDE2A, PDE3A, PDE3B, PDE4A, PDE4B, PDE4D, PDE4DIP, PDE6B, PDE6D, PDE7A, PDE7B, PDE8A, PDF, PDGFA, PDGFB, PDGFC, PDGFRB, PDHA1, PDHB, PDHX, PDIA3,
PDIA4, PDIA5, PDIA6, PDIK1L, PDK1, PDK2, PDK3, PDK4, PDLIM2, PDLIM4, PDLIM5, PDLIM7, PDP1, PDP2, PDPK1, PDPR, PDRG1, PDS5A, PDS5B, PDSS1, PDSS2, PDXDC1, PDXK, PDXP, PDZD11,
PDZD7, PDZD8, PDZRN3, PEA15, PEAK1, PEAK3, PEBP4, PECAM1, PECR, PEDS1, PEDS1-UBE2V1, PEG10, PELI1, PELI2, PELI3, PELP1, PEMT, PEPD, PER1, PER2, PER3, PES1, PET100, PET117, PEX1,
PEX10, PEX11B, PEX11G, PEX12, PEX13, PEX14, PEX16, PEX19, PEX2, PEX26, PEX3, PEX39, PEX5, PEX5L, PEX6, PEX7, PFAS, PFDN1, PFDN2, PFDN4, PFDN5, PFKFB2, PFKFB3, PFKFB4, PFKL,
PFKM, PFKP, PFN1, PFN2, PFN4, PGAM1, PGAM5, PGAP1, PGAP2, PGAP3, PGAP4, PGAP6, PGBD1, PGBD2, PGBD3, PGBD4, PGBD5, PGCKA1, PGD, PGGHG, PGGT1B, PGK1, PGLS, PGM1, PGM2,
PGM2L1, PGM3, PGP, PGPEP1, PGRMC1, PGRMC2, PGS1, PHACTR1, PHACTR2, PHACTR4, PHAF1, PHAX, PHB1, PHB2, PHC1, PHC2, PHC3, PHETA1, PHF1, PHF10, PHF11, PHF12, PHF13, PHF14, PHF19,
PHF2, PHF20, PHF20L1, PHF21A, PHF23, PHF24, PHF3, PHF5A, PHF6, PHF7, PHF8, PHGDH, PHIP, PHKA2, PHKB, PHKG2, PHLDA1, PHLDA2, PHLDB1, PHLDB2, PHLPP1, PHOSPHO2, PHPT1, PHRF1, PHTF1,
PHTF2, PHYH, PHYHD1, PHYKPL, PI16, PI4K2A, PI4K2B, PI4KA, PI4KB, PIAS1, PIAS2, PIAS3, PIAS4, PIBF1, PICALM, PICK1, PIDD1, PIERCE1, PIERCE2, PIF1, PIGA, PIGB, PIGBOS1, PIGC, PIGF,
PIGG, PIGH, PIGK, PIGL, PIGM, PIGN, PIGO, PIGP, PIGQ, PIGR, PIGS, PIGT, PIGU, PIGV, PIGW, PIGX, PIGZ, PIH1D1, PIH1D2, PIK3AP1, PIK3C2A, PIK3C2B, PIK3C3, PIK3CA, PIK3CB,
PIK3CD, PIK3CG, PIK3IP1, PIK3R1, PIK3R2, PIK3R3, PIK3R4, PIKFYVE, PILRA, PIM1, PIM2, PIM3, PIMREG, PIN1, PIN4, PINK1, PINX1, PIP4K2A, PIP4K2B, PIP4K2C, PIP4P1, PIP4P2, PIP5K1A, PIP5K1B, PIP5KL1,
PIPOX, PIR, PISD, PITHD1, PITPNB, PITPNC1, PITRM1, PITX1, PITX3, PIWIL4, PJA1, PJA2, PJVK, PKD1, PKD1L2, PKD1L3, PKD2, PKIB, PKM, PKMYT1, PKN1, PKN2, PKN3, PKNOX1, PKP4,
PLA2G12A, PLA2G15, PLA2G2C, PLA2G4B, PLA2G4C, PLA2G4D, PLA2G6, PLAA, PLAAT5, PLAC8, PLAG1, PLAGL1, PLAGL2, PLAU, PLAUR, PLBD1, PLBD2, PLCB1, PLCB2, PLCD1, PLCD3, PLCG1, PLCG2, PLCH1, PLCL1,
PLCL2, PLCXD1, PLCXD2, PLD1, PLD3, PLD6, PLEC, PLEK, PLEKHA1, PLEKHA2, PLEKHA3, PLEKHA4, PLEKHA5, PLEKHA8, PLEKHB2, PLEKHF2, PLEKHG2, PLEKHG4, PLEKHH1, PLEKHH3, PLEKHJ1, PLEKHM1, PLEKHM2, PLEKHM3, PLEKHN1,
PLEKHO1, PLEKHO2, PLGRKT, PLIN2, PLIN3, PLK1, PLK2, PLK3, PLK4, PLOD1, PLOD2, PLOD3, PLP2, PLPBP, PLPP1, PLPP3, PLPP5, PLPP6, PLPPR3, PLRG1, PLS1, PLSCR1, PLSCR3, PLTP, PLXDC1,
PLXNA2, PLXNA3, PLXNB1, PLXNC1, PLXND1, PM20D2, PMAIP1, PMEL, PMF1, PMFBP1, PML, PMM1, PMM2, PMP22, PMPCA, PMPCB, PMS1, PMS2, PNISR, PNKD, PNKP, PNMA1, PNN, PNO1, PNP,
PNPLA1, PNPLA2, PNPLA3, PNPLA4, PNPLA6, PNPLA7, PNPLA8, PNPO, PNPT1, PNRC1, PNRC2, POC1A, POC1B, POC1B-GALNT4, POC5, PODXL, POFUT1, POFUT2, POFUT3, POFUT4, POGK, POGLUT1, POGLUT2, POGLUT3, POGZ,
POLA1, POLA2, POLB, POLD1, POLD2, POLD3, POLD4, POLDIP2, POLDIP3, POLE, POLE2, POLE3, POLE4, POLG, POLG2, POLH, POLI, POLK, POLL, POLM, POLN, POLQ, POLR1A, POLR1B, POLR1C,
POLR1D, POLR1E, POLR1F, POLR1G, POLR1H, POLR2A, POLR2B, POLR2C, POLR2D, POLR2E, POLR2F, POLR2G, POLR2H, POLR2I, POLR2J, POLR2J2, POLR2J3, POLR2K, POLR2L, POLR2M, POLR3A, POLR3B, POLR3C, POLR3D, POLR3E,
POLR3F, POLR3G, POLR3GL, POLR3H, POLR3K, POLRMT, POM121, POM121C, POMGNT1, POMGNT2, POMK, POMP, POMT1, POMZP3, POP1, POP4, POP5, POP7, POR, PORCN, POT1, POU2F1, POU4F1, POU6F1, PPA1,
PPA2, PPAN, PPARA, PPARD, PPARG, PPARGC1A, PPARGC1B, PPAT, PPCDC, PPCS, PPEF1, PPFIA1, PPFIA3, PPFIA4, PPFIBP1, PPFIBP2, PPHLN1, PPIA, PPIB, PPID, PPIE, PPIF, PPIG, PPIH, PPIL1,
PPIL2, PPIL3, PPIL4, PPIL6, PPIP5K2, PPM1A, PPM1B, PPM1D, PPM1E, PPM1F, PPM1G, PPM1H, PPM1J, PPM1K, PPM1L, PPM1N, PPME1, PPOX, PPP1CA, PPP1CB, PPP1CC, PPP1R10, PPP1R11, PPP1R12A, PPP1R12B,
PPP1R12C, PPP1R13B, PPP1R13L, PPP1R14B, PPP1R15A, PPP1R15B, PPP1R16A, PPP1R16B, PPP1R18, PPP1R2, PPP1R21, PPP1R26, PPP1R27, PPP1R35, PPP1R37, PPP1R3B, PPP1R3C, PPP1R3D, PPP1R3E, PPP1R3F, PPP1R7, PPP1R8, PPP1R9A, PPP1R9B, PPP2CA,
PPP2CB, PPP2R1A, PPP2R1B, PPP2R2A, PPP2R2D, PPP2R3A, PPP2R3B, PPP2R3C, PPP2R5A, PPP2R5B, PPP2R5C, PPP2R5D, PPP2R5E, PPP3CA, PPP3CB, PPP3CC, PPP3R1, PPP4C, PPP4R1, PPP4R2, PPP4R3A, PPP4R3B, PPP4R4, PPP5C, PPP5D1P,
PPP6C, PPP6R1, PPP6R2, PPP6R3, PPRC1, PPT1, PPT2, PPTC7, PPWD1, PQBP1, PRADC1, PRAF2, PRAM1, PRAME, PRC1, PRCC, PRCP, PRDM1, PRDM10, PRDM11, PRDM15, PRDM2, PRDM4, PRDM5, PRDM8,
PRDX1, PRDX2, PRDX3, PRDX4, PRDX5, PRDX6, PREB, PRELID1, PRELID2, PRELID3A, PRELID3B, PREP, PREPL, PREX1, PRH1, PRICKLE1, PRICKLE3, PRICKLE4, PRIM1, PRIM2, PRIMPOL, PRKAA1, PRKAA2, PRKAB1, PRKAB2,
PRKACA, PRKACB, PRKAG1, PRKAG2, PRKAG3, PRKAR1A, PRKAR1B, PRKAR2A, PRKAR2B, PRKCA, PRKCB, PRKCD, PRKCE, PRKCH, PRKCI, PRKCQ, PRKCSH, PRKCZ, PRKD2, PRKD3, PRKDC, PRKN, PRKRA, PRKRIP1, PRKX,
PRMT1, PRMT2, PRMT2IP, PRMT3, PRMT5, PRMT6, PRMT7, PRMT9, PRNP, PROC, PROCA1, PROK2, PROKR1, PRORP, PROS1, PROSER1, PROSER3, PRP4K, PRPF18, PRPF19, PRPF3, PRPF31, PRPF38A, PRPF38B, PRPF39,
PRPF4, PRPF40A, PRPF40B, PRPF6, PRPF8, PRPS1, PRPSAP1, PRPSAP2, PRR11, PRR12, PRR13, PRR14, PRR14L, PRR15, PRR3, PRR4, PRR5, PRR5-ARHGAP8, PRR7, PRR9, PRRC1, PRRC2A, PRRC2B, PRRC2C, PRRG2,
PRRG4, PRRT1, PRSS16, PRSS23, PRSS27, PRSS51, PRSS56, PRSS57, PRTG, PRTN3, PRUNE1, PRUNE2, PRXL2B, PRXL2C, PSAP, PSAT1, PSCA, PSD, PSD4, PSEN1, PSEN2, PSENEN, PSIP1, PSKH1, PSMA1,
PSMA2, PSMA3, PSMA4, PSMA5, PSMA6, PSMA7, PSMB1, PSMB10, PSMB2, PSMB3, PSMB4, PSMB5, PSMB6, PSMB7, PSMB8, PSMB9, PSMC1, PSMC2, PSMC3, PSMC3IP, PSMC4, PSMC5, PSMC6, PSMD1, PSMD10,
PSMD11, PSMD12, PSMD13, PSMD14, PSMD2, PSMD3, PSMD4, PSMD5, PSMD6, PSMD7, PSMD8, PSMD9, PSME1, PSME2, PSME3, PSME3IP1, PSME4, PSMF1, PSMG1, PSMG2, PSMG3, PSMG4, PSPC1, PSPH, PSRC1,
PSTK, PSTPIP1, PSTPIP2, PTAR1, PTBP1, PTBP2, PTBP3, PTCD1, PTCD2, PTCD3, PTCH1, PTDSS1, PTDSS2, PTEN, PTER, PTGER2, PTGER4, PTGES2, PTGES3, PTGES3L, PTGFRN, PTGR1, PTGR2, PTGR3, PTGS1,
PTGS2, PTH1R, PTH2R, PTK2, PTK2B, PTK6, PTMA, PTMS, PTOV1, PTP4A1, PTP4A2, PTPA, PTPDC1, PTPMT1, PTPN1, PTPN11, PTPN12, PTPN13, PTPN18, PTPN2, PTPN21, PTPN22, PTPN23, PTPN4, PTPN6,
PTPN7, PTPN9, PTPRA, PTPRC, PTPRCAP, PTPRE, PTPRG, PTPRH, PTPRO, PTRH1, PTRH2, PTRHD1, PTS, PTTG1, PTTG1IP, PTX3, PTX4, PUDP, PUF60, PUM1, PUM2, PUM3, PURA, PURB, PURG,
PUS1, PUS10, PUS3, PUS7, PUS7L, PUSL1, PVRIG, PWP1, PWP2, PWWP2A, PWWP2B, PWWP3A, PXK, PXMP2, PXMP4, PXN, PXT1, PXYLP1, PYCARD, PYCR1, PYCR2, PYCR3, PYGB, PYGL, PYGO1,
PYGO2, PYM1, PYROXD1, PYROXD2, PYURF, QARS1, QDPR, QKI, QNG1, QPCT, QPCTL, QRFP, QRFPR, QRICH1, QRSL1, QSER1, QSOX1, QSOX2, QTGAL, QTMAN, QTRT1, QTRT2, R3HCC1, R3HCC1L, R3HDM1,
R3HDM2, R3HDM4, RAB10, RAB11A, RAB11B, RAB11FIP1, RAB11FIP2, RAB11FIP3, RAB11FIP4, RAB11FIP5, RAB12, RAB13, RAB14, RAB15, RAB17, RAB18, RAB1A, RAB1B, RAB20, RAB21, RAB22A, RAB23, RAB24, RAB26, RAB27A,
RAB28, RAB29, RAB2A, RAB2B, RAB30, RAB31, RAB32, RAB33A, RAB33B, RAB35, RAB37, RAB39A, RAB3A, RAB3C, RAB3D, RAB3GAP1, RAB3GAP2, RAB3IL1, RAB3IP, RAB40C, RAB43, RAB44, RAB4A, RAB4B, RAB5A,
RAB5B, RAB5C, RAB5IF, RAB6A, RAB7A, RAB7B, RAB8A, RAB8B, RAB9A, RABAC1, RABEP1, RABEP2, RABEPK, RABGAP1, RABGAP1L, RABGEF1, RABGGTA, RABGGTB, RABIF, RABL2A, RABL2B, RABL3, RABL6, RAC1, RAC2,
RAC3, RACGAP1, RACK1, RAD1, RAD17, RAD18, RAD21, RAD23A, RAD23B, RAD50, RAD51AP1, RAD51C, RAD51D, RAD52, RAD54B, RAD54L, RAD9A, RAD9B, RAE1, RAF1, RAG1, RAG2, RAI1, RALA, RALB,
RALBP1, RALGAPA1, RALGAPA2, RALGAPB, RALGDS, RALGPS1, RALGPS2, RALY, RAMAC, RAMP1, RAN, RANBP1, RANBP10, RANBP2, RANBP3, RANBP6, RANBP9, RANGAP1, RANGRF, RAP1B, RAP1GAP, RAP1GAP2, RAP1GDS1, RAP2A, RAP2B,
RAP2C, RAPGEF1, RAPGEF2, RAPGEF3, RAPGEF4, RAPGEF6, RARA, RARG, RARS1, RARS2, RASA1, RASA2, RASA4, RASA4B, RASAL1, RASAL2, RASAL3, RASD2, RASGEF1B, RASGRP1, RASGRP2, RASGRP3, RASGRP4, RASIP1, RASSF1,
RASSF2, RASSF3, RASSF4, RASSF5, RASSF7, RAVER1, RAVER2, RB1, RB1CC1, RBAK, RBAK-RBAKDN, RBBP4, RBBP5, RBBP6, RBBP7, RBBP8, RBBP9, RBCK1, RBFA, RBFOX2, RBIS, RBKS, RBL1, RBL2, RBM10,
RBM11, RBM12, RBM12B, RBM14, RBM15, RBM15B, RBM17, RBM18, RBM19, RBM22, RBM23, RBM25, RBM26, RBM27, RBM28, RBM3, RBM33, RBM34, RBM38, RBM39, RBM4, RBM41, RBM42, RBM43, RBM45,
RBM48, RBM4B, RBM5, RBM6, RBM7, RBM8A, RBMS1, RBMX, RBMX2, RBMXL1, RBPJ, RBSN, RBX1, RC3H1, RC3H2, RCAN1, RCAN3, RCBTB1, RCBTB2, RCC1, RCC1L, RCC2, RCCD1, RCE1, RCHY1,
RCL1, RCN1, RCN2, RCOR1, RCOR2, RCOR3, RCSD1, RCVRN, RDH10, RDH11, RDH13, RDH14, RDM1, RECK, RECQL, RECQL4, RECQL5, REEP2, REEP3, REEP4, REEP5, REEP6, REL, RELA, RELB,
RELCH, RELL1, RELT, REN, REPIN1, REPS1, REPS2, RER1, RERE, RESF1, REST, RET, RETN, RETREG1, RETREG2, RETREG3, RETSAT, REV1, REV3L, REX1BD, REXO1, REXO2, REXO4, REXO5, RFC1,
RFC2, RFC3, RFC4, RFC5, RFESD, RFFL, RFK, RFLNA, RFT1, RFTN1, RFX1, RFX2, RFX3, RFX5, RFX7, RFX8, RFXANK, RFXAP, RGCC, RGL1, RGL2, RGP1, RGS1, RGS10, RGS12,
RGS14, RGS16, RGS18, RGS19, RGS2, RGS20, RGS3, RGS5, RGS9, RGS9BP, RHBDD2, RHBDD3, RHBDF1, RHBDF2, RHCE, RHEB, RHEBL1, RHEX, RHNO1, RHOA, RHOB, RHOBTB1, RHOBTB2, RHOBTB3, RHOC,
RHOF, RHOG, RHOH, RHOQ, RHOT1, RHOT2, RHPN1, RHPN2, RIBC1, RIC1, RIC8A, RIC8B, RICTOR, RIDA, RIF1, RIGI, RILPL2, RIMKLB, RIMOC1, RIMS3, RIN1, RIN3, RING1, RINL, RINT1,
RIOK1, RIOK2, RIOK3, RIOX2, RIPK1, RIPK2, RIPOR1, RIT1, RITA1, RLF, RLIG1, RLIM, RMC1, RMDN1, RMDN3, RMI1, RMI2, RMND1, RMND5A, RMND5B, RMP64, RNASE11, RNASE2, RNASE3, RNASE4,
RNASE6, RNASE7, RNASEH1, RNASEH2A, RNASEH2B, RNASEH2C, RNASEK, RNASEK-C17orf49, RNASEL, RNASET2, RND1, RND3, RNF10, RNF103, RNF11, RNF111, RNF113A, RNF114, RNF115, RNF121, RNF123, RNF125, RNF126, RNF13, RNF130,
RNF135, RNF138, RNF139, RNF14, RNF141, RNF144B, RNF145, RNF146, RNF149, RNF152, RNF157, RNF166, RNF167, RNF168, RNF169, RNF181, RNF182, RNF185, RNF187, RNF19A, RNF19B, RNF2, RNF20, RNF207, RNF214,
RNF215, RNF216, RNF220, RNF227, RNF24, RNF25, RNF26, RNF31, RNF32, RNF34, RNF38, RNF4, RNF40, RNF41, RNF43, RNF44, RNF5, RNF6, RNF7, RNF8, RNFT1, RNFT2, RNGTT, RNH1, RNMT,
RNPC3, RNPEP, RNPEPL1, RNPS1, RO60, ROBO1, ROBO3, ROCK1, ROCK2, ROGDI, ROM1, ROMO1, ROPN1L, ROR1, RORA, RORC, RP2, RP9, RPA1, RPA2, RPA3, RPAIN, RPAP1, RPAP2, RPAP3,
RPE, RPF1, RPF2, RPGR, RPGRIP1, RPGRIP1L, RPH3A, RPIA, RPL10, RPL10A, RPL11, RPL12, RPL13, RPL13A, RPL14, RPL15, RPL17, RPL17-C18orf32, RPL18, RPL18A, RPL19, RPL21, RPL22, RPL22L1, RPL23,
RPL23A, RPL24, RPL26, RPL26L1, RPL27, RPL27A, RPL28, RPL29, RPL3, RPL30, RPL31, RPL32, RPL34, RPL35, RPL35A, RPL36, RPL36A, RPL36A-HNRNPH2, RPL36AL, RPL37, RPL37A, RPL38, RPL39, RPL39L, RPL4,
RPL41, RPL5, RPL6, RPL7, RPL7A, RPL7L1, RPL8, RPL9, RPLP0, RPLP1, RPLP2, RPN1, RPN2, RPP14, RPP21, RPP25L, RPP30, RPP38, RPP40, RPRD1A, RPRD1B, RPRD2, RPS10, RPS10-NUDT3, RPS11,
RPS12, RPS13, RPS14, RPS15, RPS15A, RPS16, RPS17, RPS18, RPS19, RPS19BP1, RPS2, RPS20, RPS21, RPS23, RPS24, RPS25, RPS26, RPS27, RPS27A, RPS27L, RPS28, RPS29, RPS3, RPS3A, RPS4X,
RPS5, RPS6, RPS6KA1, RPS6KA2, RPS6KA3, RPS6KA4, RPS6KA5, RPS6KB1, RPS6KB2, RPS6KL1, RPS7, RPS8, RPS9, RPSA, RPTOR, RPUSD1, RPUSD2, RPUSD3, RPUSD4, RRAGA, RRAGB, RRAGC, RRAGD, RRAS, RRAS2,
RRBP1, RREB1, RRM1, RRM2, RRM2B, RRN3, RRP1, RRP12, RRP15, RRP1B, RRP36, RRP7A, RRP8, RRP9, RRS1, RSAD1, RSAD2, RSBN1, RSBN1L, RSF1, RSL1D1, RSL24D1, RSPH1, RSPH14, RSPH3,
RSPH4A, RSPRY1, RSRC1, RSRC2, RSRP1, RSU1, RTCA, RTCB, RTEL1, RTEL1-TNFRSF6B, RTF1, RTF2, RTKN2, RTL10, RTL8A, RTN2, RTN3, RTN4, RTN4IP1, RTN4R, RTN4RL1, RTRAF, RTTN, RUBCN, RUBCNL,
RUFY1, RUFY2, RUFY3, RUMY1, RUMY2, RUNDC1, RUNX1, RUNX2, RUNX3, RUSC1, RUSF1, RUVBL2, RWDD1, RWDD2A, RWDD2B, RWDD3, RWDD4, RXFP4, RXRA, RXRB, RXYLT1, RYBP, RYK, S100A10, S100A11,
S100A14, S100A16, S100A2, S100A4, S100A5, S100A6, S100A8, S100A9, S100B, S100PBP, S1PR1, S1PR2, S1PR3, S1PR4, SAAL1, SAC3D1, SACK1D, SACK1G, SACM1L, SACS, SAE1, SAFB, SAFB2, SAG, SAMD10,
SAMD11, SAMD13, SAMD15, SAMD4B, SAMD8, SAMD9, SAMHD1, SAMM50, SAMSN1, SAMTOR, SANBR, SAP130, SAP18, SAP30, SAP30BP, SAP30L, SAPCD2, SAR1A, SAR1B, SARAF, SARM1, SARNP, SARS1, SARS2, SART1,
SART3, SASH1, SASH3, SASS6, SAT1, SATB1, SATB2, SAV1, SAXO1, SAXO2, SAXO5, SAXO6, SAYSD1, SBDS, SBF1, SBF2, SBK1, SBNO1, SBNO2, SC5D, SCAF1, SCAF11, SCAF4, SCAF8, SCAI,
SCAMP1, SCAMP2, SCAMP3, SCAMP4, SCAMP5, SCAND1, SCAP, SCAPER, SCARB1, SCARB2, SCCPDH, SCD, SCD5, SCFD1, SCFD2, SCG2, SCG5, SCIMP, SCLT1, SCLY, SCMH1, SCML2, SCN1B, SCN5A, SCN8A,
SCNM1, SCNN1A, SCO1, SCO2, SCOC, SCP2, SCPEP1, SCRIB, SCRN2, SCRN3, SCUBE2, SCYL1, SCYL2, SCYL3, SDAD1, SDC1, SDCBP, SDCCAG8, SDE2, SDF2, SDF2L1, SDF4, SDHA, SDHAF1, SDHAF2,
SDHAF3, SDHAF4, SDHB, SDHC, SDHD, SDK2, SDR39U1, SDS, SDSL, SEC11A, SEC11C, SEC13, SEC14L1, SEC16A, SEC22A, SEC22B, SEC22C, SEC23A, SEC23B, SEC23IP, SEC24A, SEC24B, SEC24C, SEC24D, SEC31A,
SEC61A1, SEC61A2, SEC61B, SEC61G, SEC62, SEC63, SECISBP2, SECISBP2L, SECTM1, SEH1L, SEL1L, SEL1L2, SELENBP1, SELENOF, SELENOH, SELENOI, SELENOK, SELENOM, SELENON, SELENOO, SELENOS, SELENOT, SELENOW, SELPLG, SEM1,
SEMA3A, SEMA3B, SEMA3C, SEMA3D, SEMA3F, SEMA3G, SEMA4A, SEMA4B, SEMA4C, SEMA4D, SEMA4F, SEMA4G, SEMA5B, SEMA7A, SENP1, SENP2, SENP3, SENP5, SENP6, SENP7, SENP8, SEPHS1, SEPSECS, SEPTIN1, SEPTIN11,
SEPTIN2, SEPTIN3, SEPTIN5, SEPTIN6, SEPTIN7, SEPTIN8, SEPTIN9, SERAC1, SERBP1, SERF2, SERGEF, SERINC1, SERINC2, SERINC3, SERINC4, SERINC5, SERP1, SERPINB1, SERPINB6, SERPINB8, SERPINE1, SERPINE2, SERPINF1, SERPINH1, SERPINI1,
SERTAD1, SERTAD2, SERTAD3, SERTAD4, SESN1, SESN2, SESN3, SET, SETBP1, SETD1A, SETD1B, SETD2, SETD3, SETD4, SETD5, SETD6, SETD7, SETD9, SETDB1, SETDB2, SETMAR, SETX, SEZ6, SEZ6L2, SF1,
SF3A1, SF3A2, SF3A3, SF3B1, SF3B2, SF3B3, SF3B4, SF3B5, SF3B6, SFI1, SFMBT1, SFMBT2, SFPQ, SFR1, SFRP4, SFSWAP, SFT2D1, SFT2D2, SFT2D3, SFTA2, SFXN1, SFXN2, SFXN3, SFXN4, SFXN5,
SGCA, SGCB, SGCE, SGF29, SGK1, SGK3, SGMS1, SGMS2, SGO1, SGO2, SGPL1, SGPP1, SGSH, SGSM2, SGSM3, SGTA, SGTB, SH2B1, SH2B2, SH2B3, SH2D3A, SH2D3C, SH2D5, SH2D6, SH2D7,
SH3BGR, SH3BGRL3, SH3BP1, SH3BP2, SH3BP5, SH3BP5L, SH3GL1, SH3GLB1, SH3GLB2, SH3KBP1, SH3PXD2B, SH3RF1, SH3RF2, SH3TC1, SH3YL1, SHARPIN, SHB, SHC1, SHC4, SHCBP1, SHF, SHFL, SHISA2, SHISA5, SHKBP1,
SHLD1, SHLD2, SHLD3, SHMT1, SHMT2, SHOC1, SHOC2, SHOX2, SHPK, SHPRH, SHQ1, SHTN1, SIAE, SIAH1, SIAH2, SIDT1, SIDT2, SIGIRR, SIGLEC10, SIGLEC14, SIGLEC15, SIGLEC5, SIGLEC6, SIGLEC9, SIGMAR1,
SIK2, SIK3, SIKE1, SIL1, SIMC1, SIN3A, SIN3B, SINHCAF, SIPA1L1, SIPA1L3, SIRAL1, SIRAL2, SIRPA, SIRPB1, SIRPB2, SIRPG, SIRT1, SIRT2, SIRT3, SIRT4, SIRT5, SIRT6, SIRT7, SIVA1, SIX4,
SIX5, SKA1, SKA2, SKA3, SKAP2, SKI, SKIC2, SKIC3, SKIC8, SKIDA1, SKIL, SKP1, SKP2, SLA, SLA2, SLAIN1, SLAIN2, SLAMF7, SLAMF8, SLBP, SLC10A3, SLC10A7, SLC11A2, SLC12A2, SLC12A5,
SLC12A6, SLC12A8, SLC12A9, SLC15A3, SLC15A4, SLC16A1, SLC16A10, SLC16A13, SLC16A14, SLC16A3, SLC16A5, SLC16A6, SLC16A7, SLC16A9, SLC17A5, SLC17A9, SLC18B1, SLC19A1, SLC19A2, SLC1A3, SLC1A4, SLC1A5, SLC20A1, SLC20A2, SLC22A15,
SLC22A16, SLC22A23, SLC22A24, SLC22A4, SLC22A5, SLC23A2, SLC24A1, SLC25A1, SLC25A10, SLC25A11, SLC25A12, SLC25A13, SLC25A14, SLC25A15, SLC25A16, SLC25A17, SLC25A19, SLC25A20, SLC25A22, SLC25A23, SLC25A24, SLC25A25, SLC25A26, SLC25A28, SLC25A29,
SLC25A3, SLC25A30, SLC25A32, SLC25A33, SLC25A35, SLC25A36, SLC25A37, SLC25A38, SLC25A39, SLC25A4, SLC25A40, SLC25A42, SLC25A43, SLC25A44, SLC25A45, SLC25A46, SLC25A5, SLC25A51, SLC25A53, SLC25A6, SLC26A10P, SLC26A11, SLC26A2, SLC26A6, SLC27A1

Transcription factor: INTS13 (integrator complex subunit 13)
